# ZR7530

Organism: Homo sapiens
Source: Harmonizome dataset CCLE Cell Line Gene CNV Profiles
Set type: cell line
Association: gene-cell line associations by copy number variation of gene across cell lines
Measurement: copy number variation by microarray

High copy number (825):
TRAPPC9, SPAG5, MIR1203, SLC13A2, SLC45A4, MIR4523, VMA12, TOP1MT, ZFP41, UNC119, GLI4, PKHD1L1, SARM1, PIGS, RSKR, CBX1, DENND3, GPIHBP1, SEBOX, SLC46A1, POLDIP2, CRYBA1, VTN, NFE2L1, SSH2,
TNFAIP1, TAOK1, SH3RF1, NUFIP2, ALDOC, ZNF696, NUDCD1, MIR4723, SNX11, SPAG5-AS1, ENY2, FOXN1, BLTP2, SDF2, SUPT6H, PABPC1, YWHAZ, LPO, MPO, EPX, MKS1, MSX2P1, OR4D1, OR4D2, DYNLL2,
MIR4736, MIR142, TSPOAP1, SRSF1, VEZF1, LINC00051, MIR4472-1, TSNARE1, MIR4726, MIR4734, EPOP, PCGF2, CWC25, MLLT6, PIP4K2B, CISD3, PSMB3, SRCIN1, TSPOAP1-AS1, LY6H, KCNK9, CCN4, NDRG1, TG, SLA,
PTP4A3, LINC01300, GPR20, MROH5, FAM117A, TAC4, FLJ45513, KAT7, KCNV1, SYBU, HOXB9, HOXB8, HOXB4, MIR10A, HOXB3, HOXB2, HOXB5, HOXB7, HOXB1, HOXB-AS3, HOXB6, TRHR, ZNF652, GRHL2, TMEM74,
LHX1, PLEKHM1P1, ARHGAP27P1, AATF, MIR2909, SNX31, EIF3E, MCM4, UBE2V2, DSCC1, TAF2, TMEM71, PHF20L1, RNF115, CHRAC1, TRPA1, AGO2, LOC100132891, EPPK1, SAMD14, PDK2, ITGA3, EBAG9, SMURF2, CEP95,
MYO18A, PRKDC, ANGPT1, SKAP1, KSR1, TBC1D3P5, WSB1, MIR4522, C17orf67, MTVR2, TRIM25, DGKE, COIL, MIR3614, SCPEP1, SOCS7, EMC2, AKAP1, RIMS2, FLJ40194, PHOSPHO1, GNGT2, ABI3, E2F5, RBIS,
PPM1D, USP32, APPBP2, CHCT1, AFG2A, LOC392232, NOG, RNF126P1, ANKFN1, MRPS23, CUEDC1, LOC440434, MRPL45, GPR179, BCAS3, MIR4727, SPMAP1, LASP1NB, LRRC37A11P, LOC100131347, FBXO47, SNORA21, RPL23, LASP1, SCX,
HSF1, BOP1, DGAT1, CATSPERQ, SCRT1, SLC39A4, VPS28, SLC52A2, FBXL6, CPSF1, MIR1234, MIR939, ADCK5, GIP, SNF8, IGF2BP1, B4GALNT2, CA13, LINC00534, ACACA, GEM, CDH17, CA1, NR3C2, ARHGAP23,
DEPTOR, PHB1, MTBP, EXOSC4, SHARPIN, WDR97, MAF1, CYC1, GRINA, GPAA1, SPATC1, PARP10, OPLAH, PLEC, TONSL, FOXH1, KIFC2, GSDMB, ORMDL3, CALCOCO2, ATP5MC1, UBE2Z, MIR2053, ZFTRAF1, FSBP,
RAD54B, TNFRSF11B, MAL2, ASAP1-IT1, ASAP1, MIR5194, ASAP1-IT2, MIR196A1, MIR3185, TTLL6, HOXB13, PRAC1, PRAC2, CYRIB, MRPL13, ENPP2, MROH1, HGH1, UTP23, TRPS1, ZFAT-AS1, MIR3610, RAD21, AARD, RAD21-AS1,
CCN3, ZPBP2, COL14A1, PLXDC1, MED30, EIF3H, SACK1A-AS1, ZHX2, RALYL, MIR30B, MIR30D, HAS2-AS1, HAS2, SAMD12-AS1, LOC286094, SNTB1, LINC00536, GSDMC, DERL1, MIR4663, SACK1A, TBC1D31, C8orf76, ZFAT, COLEC10,
SLC30A8, SAMD12, PTK2, FAM91A1, KLHL38, ANXA13, ZHX1, ZHX1-C8orf76, EXT1, KHDRBS3, NTAQ1, ATAD2, FBXO32, FER1L6, WDR41, PDE8B, STARD3, TCAP, PNMT, H1-9P, PPP1R9B, SGCA, COL1A1, CSMD3, THOC3,
TREX2, GRIK2, LPGAT1, KCNH1, RD3, LINC00467, TRAF5, NEK2, RCOR3, SLC30A1, PGAP3, NSL1, TATDN3, FLVCR1-DT, FLVCR1, ANGEL2, VASH2, PGBD5, INTS7, LGALS9, BATF3, NENF, SNORA16B, GARIN4, MIR3122,
PACC1, SMYD2, RPS6KC1, IKZF3, PROX1, LINC00538, ATF3, MIR4728, MIEN1, GRB7, HHAT, DTL, LINC00977, SERTAD4-AS1, COG2, SERTAD4, UTP25, HSD11B1, G0S2, SYT14, MIR4260, PPP2R5A, LYRM9, NOS2, PPY2P,
HLX, MTARC1, CENPF, VIRMA, SNORA36B, MIR664A, IARS2, MIR194-1, MIR215, AURKAP1, RAB3GAP2, LINC02817, DUSP10, NME2, NME1, NME1-NME2, DISC2, MAP10, NTPCR, ERBB2, TMPRSS11E, PLXNA2, SIPA1L2, EGLN1, TSNAX,
TRAF3IP3, C1orf74, IRF6, C1orf115, CAMK1G, LAMB3, KRT18P55, BPNT1, SLC30A10, EPRS1, RNU5F-1, MARK1, LINC00861, PIPOX, DYRK3, MAPKAPK2, IL10, IL20, IL19, MTARC2, CR2, EXOC8, SPRTN, CD55, RAB4A,
RNF187, IL24, MIR29B2, MIR29C, LOC148696, H3-3A, DISP1, GREM2, CR1L, CD34, PYY2, NLK, CR1, SNRPD2P2, LINC00582, PTPN14, RAB34, RPL23A, SNORD42A, SNORD42B, SNORD4A, SNORD4B, TLCD1, MIR4742, CNIH3,
H2BC26, H2AC25, MIR4666A, RPS10P7, LYPLAL1, MAP3K21, RASSF5, KCTD3, YOD1, PFKFB2, C4BPB, C4BPA, FCMR, FCAMR, PIGR, C1orf116, MIR451A, MIR144, MIR4732, MIR451B, SEZ6, MIR4427, KCNK1, CD46, FBXO28,
LEFTY2, SDE2, TLR5, TTC13, ARV1, CCDC185, UTP18, DUSP5P1, TMEM63A, FAM89A, MIR1182, ACBD3, SUSD4, FSAF1, LOC149373, GNPAT, TP53BP2, RHOU, MIXL1, LYPLAL1-AS1, TGFB2-AS1, SPATA45, GPATCH2, TRIM17, H3-4,
TRAF4, PROCA1, NEK8, TRIM11, LRRCC1, CNIH4, WDR26, IFT20, TMEM97, CSRP1, TGFB2, MIR320B2, CAPN8, MIR5008, WNT9A, PRSS38, GUK1, IBA57, GJC2, C1orf35, WNT3A, MRPL55, MIR3620, ARF1, ZNF847P,
JMJD4, LOC100130093, SNAP47, ZNF678, LBR, ERAL1, PHF12, FLOT2, DHRS13, PCNX2, SRP9, MBTD1, DEGS1, ZNF281, CAPN9, PYCR2, LEFTY1, CCNQP1, LINC00862, RRP15, RSPO2, TRIM67, EIF2D, STUM, LIN9,
NR5A2, MIR1231, LINC00210, PSEN2, PARP1, ZFPM2, MIR5191, AGT, FAM222B, MIR205, MIR205HG, TAF1A, HHIPL2, UBE2T, DDX59, KIF14, ELF3, SLC35F3, PHLDA3, NVL, RPS7P5, MIR1537, CAPN2, TIMM17A, LMOD1,
GPR37L1, IKBKE, TNNT2, LAD1, C1orf198, TNNI1, SHCBP1L, MIR4671, ZP4, LOC100130331, CTSE, NAV1, COQ8A, AIDA, MIA3, FAM177B, BROX, CEP350, CDC42BPA, FAM163A, AVPR1B, RGS2, TOR1AIP2, CYB5R1, KDM5B,
TOR1AIP1, RGS13, PCAT6, ADIPOR1, RGS1, RUMY1, GGPS1, SHISA4, IPO9, RNPEP, B3GALNT2, PTGS2, TBCE, PLA2G4A, ERO1B, GPR137B, NID1, IGFN1, TMEM9, SLC45A3, PTPRVP, PTPN7, LGALS8-AS1, ARL8A, RGSL1,
LINC00272, GLUL, TEDDM1, NPHS2, SLC60A1, LEMD1-AS1, MIR135B, ITPKB, CDK18, LEMD1, LOC284578, TDRD5, ADORA1, MYOG, LAMC2, PPFIA4, SRGAP2, BTG2, BTG2-DT, CHIT1, CHI3L1, GNG4, ELK4, LOC284581, LINC01139,
SLC26A9, PM20D1, RAB29, SLC41A1, NUCKS1, LAMC1, PTPRC, LOC148709, MGAT4EP, PPP1R12B, RABIF, ATP6V1G3, EDEM3, MIR1278, GLRX2, ASCL5, CACNA1S, LYST, HEATR1, USH2A, OCLM, ODR4, PDC, LRRN2, ZNF648,
FLJ23867, LHX4-AS1, QSOX1, LHX4, RNASEL, LOC284648, RGS16, RGS8, TMEM183A, PKP1, SOX13, ZBED6, FMOD, OBSCN, OPTC, PRELP, LAX1, ETNK2, REN, CHRM3, LGR6, MIR181B1, MIR181A1, LINC00260, SNORA77,
RO60, UCHL5, KLHL12, MTR, ACTN2, COA6, ATP2B4, KIF21B, MIR3121, ENAH, ANGPTL1, TMEM81, MYBPH, TPR, PRG4, GS1-279B7.1, IVNS1ABP, C1orf21, RGS18, RGS21, EDARADD, LINC00628, LGALS8, NUAK2, BRINP3,
DSTYK, TOR3A, FAM20B, KCNK2, LINC00303, MIR4424, TEX35, C1orf220, SNRPE, ZC3H11A, GOLT1A, KISS1, KLHDC8A, CNTN2, TSEN15, SMG7-AS1, NCF2, SMG7, APOBEC4, ARPC5, KIAA1614, COLGALT2, MIR4753, TARBP1, NFASC,
TMCC2, STX6, LINC01699, MR1, IER5, COPS5, SNHG6, SNORD87, MCMDC2, INAVA, TCF24, GPR25, PPP1R42, PTTG3P, RALGPS2, RNF2, LRATD2, RBBP5, SPAG9, NPL, WFIKKN2, HMCN1, NMNAT2, ABRA, NIBAN1,
MDM4, PIK3C2B, PPP1R15B, BRINP2, LINC01354, DNAH14, CACNA1E, CAMSAP2, ARID4B, ABL2, RRS1, RRS1-DT, ADHFE1, PAPPA2, MIR488, CRB1, ZBTB41, F13B, TOB1, TOB1-AS1, DESI2, RASAL2-AS1, LOC730102, LINC00472, ZBTB18,
MIR3123, ESRRG, RCSD1, ACBD6, MPZL1, ASPM, STYXL2, GPA33, MAEL, TADA1, POGK, EFR3A, FMO9P, C1orf53, LHX9, VCPIP1, C8orf44, VXN, SGK3, C8orf44-SGK3, MAP1LC3C, MYBL1, LINC01347, ADSS2, LINC00184,
IRF2BP2, LINC01132, B3GALT2, MPC2, LOC440704, ILDR2, FH, RGS7, RHEX, UGT2B15, SEC16B, ASTN1, CREG1, POU2F1, OC90, HHLA1, MIR4735, CSPP1, DENND1B, CD247, RGL1, XPR1, SWT1, NEK7, EXO1

Low copy number (1091):
KRTAP11-1, LINC00320, LTN1, KRTAP26-1, HEMK2, USP16, RWDD2B, LINC00314, KRTAP20-3, KRTAP20-4, LINC00189, KRTAP24-1, KRTAP19-2, KRTAP19-3, KRTAP19-1, KRTAP19-6, KRTAP19-7, KRTAP19-4, KRTAP19-5, KRTAP19-8, KRTAP21-3, KRTAP21-2, KRTAP6-3, KRTAP25-1, MIR4327,
LINC00317, KRTAP8-1, KRTAP13-4, KRTAP13-1, KRTAP13-2, KRTAP13-3, KRTAP20-2, KRTAP20-1, LINC00161, BACH1, GRIK1-AS1, CCT8, LINC00113, KRTAP21-1, KRTAP27-1, MAP3K7CL, MED24, LINC00308, LINC00307, CLDN8, KRTAP22-1, KRTAP22-2, KRTAP23-1, KRTAP6-2, KRTAP6-1,
KRTAP15-1, KRTAP7-1, KCNAB1-AS1, CLDN17, D21S2088E, LOC339622, MIR155, LINC00515, LINC00158, MIR155HG, MRPL39, ATP5PF, GABPA, ADAMTS5, MIR4759, ADAMTS1, KCNE1, JAM2, CLCN7, PARP12, EIPR1, CYYR1, NLRP8, GLTP, NPHP1,
LDHC, DHX9, NMUR1, APP, PNPO, PRR15L, MIR152, COPZ2, CDK5RAP3, SAYSD1, SP2, SP6, TBKBP1, NPEPPS, KPNB1, SCRN2, LRRC46, MRPL10, TBX21, RAB10, KIF3C, TIAM1, KCNAB1, SLC12A7, MIR4635,
MIR1301, ADCY3, DTNB, MRPL45P2, MYL4, LINC01549, BTG3, ZNF675, MIR125B2, LINC03147, C21orf91-OT1, GRIK1-AS2, MIRLET7C, C21orf91, MIR99A, CXADR, LOC100506688, NKD2, TMPRSS15, POMC, DNAJC27, LOXL4, ASXL2, GOSR2, WNT9B,
WNT3, RPRML, MIR5089, CDC27, SLC9A3-OT1, MIR4456, EXOC3-AS1, EXOC3, SLC9A3, OSBPL7, NRIP1, MIR99AHG, SNRPD1, ARHGAP27, MAP3K14, SPATA32, MAP3K14-AS1, FMNL1, EFCAB13, HEXIM1, HEXIM2, C1QL1, HIGD1B, STAM, ESCO1,
ITGB3, LRRC14B, PDCD6, AHRR, GJC1, ADAM11, CTNNA2, GRIK1, DNMT3A, EFR3B, REG1A, KIF18B, GFAP, DNAAF19, EFTUD2, LOC644669, MIR320C1, ARF2P, LINC02210, MIR1-2, MIR133A1, SOST, DUSP3, CFAP97D1, DHX8,
ETV4, ACBD4, CD300LG, MPP3, PLEKHG4B, COX11, TPTE2P1, PPY, MPP2, FAM215A, TMEM101, NAGS, SLC35A3, PLA2G6, ITGA2B, KCTD21, KCTD14, CSF3R, EVA1B, STK40, MNMIP1, MRPS15, OSCP1, OMP, CLNS1A,
AAMDC, THAP12, INTS4, MIB1, MEOX1, MIR2117, ARL4D, GDPD4, NMT1, DCAKD, STXBP4, WNT11, GREB1L, STH, DBF4B, TOM1L1, VCAM1, MEIOC, CCDC43, HDAC5, G6PC3, PYY, UBTF, LSM12, TMUB2,
ATXN7L3, HROB, ASB16-AS1, ASB16, SLC71A1, MIR553, LRRC39, GPR88, LINC01349, IP6K3, THRAP3, C1orf216, CLSPN, NCDN, COL8A2, ADPRS, GRN, SLC25A39, RUNDC3A, FAM171A2, AGO1, MAP7D1, DBT, RTCA, ZMYM4,
ALG8, NDUFC2-KCTD14, NDUFC2, THRSP, MIR4255, B3GNT6, AQP11, INSYN2B, RSF1, ABHD3, PLEKHM1, LOC644172, TSKU, LINC02089, MYO7A, USP25, TEKT2, LOC100287846, SLFN14, PEX12, SNORD7, FZD2, MAPT-IT1, SDHA, CCDC127,
EXTL2, DPH5, GPATCH8, SLC4A1, TRMT13, BRD9, NBR1, CCDC200, TMEM106A, PSMD3, CSF3, GSDMA, LRRC3C, KANSL1-AS1, TFAP2E, PSMB2, FRRS1, NLE1, RAD51D, FNDC8, SLC35G3, UNC45B, DNAJC27-AS1, SLFN12L, TRAPPC3,
KRTAP9-9, KIAA0319L, LSM10, CAPN5, HNF1B, DDX52, EMSY, LINC00293, KRTAP17-1, KRTAP16-1, LOC100505782, KRT38, KRT31, KRT34, GAB2, KRT37, ROCK1, AP2B1, GJD3, IGFBP4, KRTAP4-9, KRTAP4-1, KRTAP4-3, KRTAP4-2, KRTAP4-5,
KRTAP4-4, KRTAP4-6, KRT10-AS1, KRT39, KRT12, KRT23, KRT20, KRT10, KRT28, KRTAP3-1, KRTAP3-2, KRTAP3-3, KRT40, KRT26, KRT25, KRT27, KRTAP1-5, KRT222, SMARCE1, KRTAP9-2, SLC30A7, KRTAP9-4, S1PR1, CDC14A, NBR2,
CCL16, CCL23, CCL15, G6PC1, AARSD1, RND2, PTGES3L-AARSD1, VAT1, RPL27, IFI35, CCL18, PTGES3L, CCL3, AMPD3, NCAM2, ZNF830, LIG3, CCT6B, RFFL, RAD51L3-RFFL, TMEM132E-DT, DNAJA1P5, LYZL6, CCL5, HEATR9,
AGO4, AGO3, YWHAEP7, GUCY2EP, SYNRG, SCARA5, LRRC32, EIF1, GAST, KRT33A, KRT32, KRT35, KRT36, KRT15, KRT13, KRT19, KRT17, KRT16, KRT42P, HAP1, LINC00910, FKBP10, JUP, P3H4, ODAD4,
NT5C3B, KLHL10, KLHL11, NARS2, USP35, CEP72, SPPL2C, GAS2L2, MMP28, PGBDF, RASL10B, TAF15, SLFN5, NR1D1, TNS4, KRTAP9-1, KRTAP4-12, KRTAP4-8, KRTAP1-3, CCR7, KRTAP4-7, NEUROD2, PPP1R1B, CCL14, LINC00671,
AOC4P, RUNDC1, CCL15-CCL14, KRTAP9-8, CNTD1, VPS25, WNK4, COA3, AOC2, BECN1, RAMP2-AS1, AOC3, RAMP2, PSME3, TMEM132E, CCL4, GATA6, RDM1, CEBPD, PAK1, KRT14, KRT9, GHDC, NKIRAS2, DNAJC7,
CNP, ZNF385C, RARA, CDC6, ACER3, ACLY, MAPT-AS1, SLFN11, SASS6, TOP2A, THRA, RAPGEFL1, KRT24, PLCD3, CHODL, MTG1, GRIK3, LINC00974, HCRT, KCNH4, HSPB9, KAT2A, RAB5C, DHX58, STAT5B,
WIPF2, CDK12, UBL4B, ALX3, MIR708, MIR5579, SLFN12, TINAGL1, ALOX15, KRTAP4-11, MSL1, CASC3, LINC01226, FAM181B, LOC653486, LOC100506388, AGL, PEF1, CCDC90B, DDIAS, SNORA70E, HSD17B1, NAGLU, CNTNAP1, PLEKHH3,
CCR10, TUBG2, PSMC3IP, COASY, MLX, TUBG1, EZH1, SLC6A17, RBM15, OLFM3, CAVIN1, STRIP1, AHCYL1, SLFN13, HCRTR1, MIR423, MIR3184, NSRP1, SLC6A4, BLMH, HENMT1, SERINC2, GOSR1, PRCP, DOCK2,
PCF11, RAB30-DT, RAB30, EEIG2, DCDC2B, CCDC28B, EIF3I, IQCC, TMEM234, MTMR9LP, ANKRD42, KRTAP9-3, MIR5010, RETREG3, STAC2, CACNB1, RPL19, ARL5C, CTAGE1, MIR4300, KCNA3, PROK1, LAMTOR5, CYMP, KCNA2,
MAPT, STAT3, MIR4254, KRT33B, COL16A1, MED1, SPTB, TBC1D29P, TMEM39B, PTP4A2, KCNA10, PRPF38B, TMIGD1, CAPN1, CPD, TXLNA, CDH13, ATP6V0A1, HYDIN, KHDRBS1, LOC440600, SLC16A4, CSMD1, SPOCD1, STAT5A,
ADGRB2, SH3GL1P2, KPNA6, FNDC7, TMEM98, KRTAP1-1, VAV3-AS1, EFCAB5, PRMT6, EED, HIKESHI, CCDC81, KCNC4, FBXL20, KCNIP4, MIPEPP3, CRLF3, CCL11, CCL8, CCL2, DHRS11, MRM1, GGNBP2, PIGW, ZNHIT3,
MIR632, C17orf75, OR5D18, OR5L2, ARGFXP2, RHOT1, LRRC37BP1, PSMD11, CDK5R1, ZFP1, ZNRF1, LDHD, MLKL, CCL7, AA06, SPACA3, CEPT1, DRAM2, LRIF1, CD53, SPIDR, CCDC89, ZNF207, MARVELD3, ZNF821,
IST1, ATXN1L, SNORA70D, PHLPP2, SNORD71, TAT, VSTM5, MED17, PICALM, HEPHL1, IZUMO1R, FAM76B, CEP57, PSMD7, PIWIL4, OR5D13, OR5D14, OR5L1, ME3, SPEN-AS1, GABARAPL2, LOC100506172, MYO1D, CHST5, RFWD3,
FA2H, RNPC3, STXBP3, NAALAD2, CHORDC1, HCCAT5, DENND2D, MIR4719, MIR548AL, CHST4, ZNF19, ZNF23, SPDYC, CREBZF, TMEM126A, TMEM126B, BRCA1, AP1G1, SNORA8, SNORA1, SNORA32, SNORA18, MIR1304, SNORA40, TAF1D,
SCARNA9, SNORA25, SNORD6, SNORD5, PRSS23, ACTG1P4, NECAP2, PANX1, KDM4D, CWC15, KDM4E, SRSF8, ATP13A2, JRKL, MIR1260B, AMY2B, CCDC82, ANKRD49, MRE11, GPR83, CMTR2, UQCRHL, GRM5-AS1, KLHL36, C11orf97,
CROCCP3, SDHB, PADI6, PADI4, TP63, TERF2IP, KARS1, ADAT1, TAS1R2, MIR4695, ALDH4A1, HSDL1, DNAAF1, GLG1, MLYCD, MIR548D2, MIR548AA2, MIR4490, CCL13, CCL1, LOC100129138, FZD4, CLEC18C, OR7E2P, CTSC,
SNORD99, SNORA61, SNHG12, SNORA16A, SNORA44, RAB42, RNU11, TAF12, MON1B, CORO6, TP53I13, GIT1, ABHD15, TRIM64, OPRD1, TRNAU1AP, MYOM3, SYTL2, CEP295, BKGD, MIR1910, CLMB, SRARP, WFDC1, DDX19B,
SZRD1, MIR378F, PNRC2, RHBDL3, IFNLR1, ZDHHC7, CIBAR2, SH3GL1P1, LRRC37B, SUZ12, MIR5093, NBL1, NIPAL3, SRRM1, GRHL3, TMEM170A, KLHDC7A, IFFO2, WDR59, CTRB1, CTRB2, IL22RA1, NQO1, NOB1, MIR1538,
EMC1, FAM43B, PLA2G2D, RNF186, CAMK2N1, MUL1, LINC01141, PLA2G2E, OTUD3, PLA2G2C, PLA2G2F, UBXN10, VWA5B1, LOC100506368, GALE, LYPLA2, HMGCL, CNR2, FUCA1, YTHDF2, GMEB1, ANKRD13B, MRTO4, LOC100506730, ZBTB17,
HSF4, MATCAP1, NOL3, FBXL8, EXOC3L1, FBXL9P, TMEM208, ELMO3, E2F4, MIR328, FHOD1, SLC9A5, SMG1P7, PLEKHG4, TPPP3, DHODH, TEFM, DDI2, NUDT7, SLC25A34, FBLIM1, AMOTL1, CPLANE2, EDC4, NRN1L,
ARHGEF19, EPHA2, GINS2, UBR4, PLEKHM2, EMC8, EXOSC6, LOC100506083, DDX19A, HNRNPR, ZNF436-AS1, ZNF436, SRSF10, XKR8, RPA2, PPP1R8, SCARNA1, THEMIS2, EYA3, ATP5IF1, MEAK7, DNAJC8, COTL1, STX12, PADI2,
LOC284632, LOC400548, ACTL8, MICOS10, LINC00311, LOC727710, RCC2, PADI3, MICOS10-NBL1, RCAN3AS, KCNG4, STPG1, RCAN3, ZNF717, ST3GAL2, KRTAP2-4, SNORD111, HTR6, SNORD111B, COG4, FCSK, MED18, AGMAT, MTHFSD, FOXC2,
FLJ30679, CRHR1, LOC100288069, MIR4733, SF3B3, TMEM231, TRIP13, MBTPS1, HP1BP3, SH2D5, CDA, KIF17, TMED6, NIP7, VPS4A, COG8, PDF, NFAT5, PINK1, AKR7A2, SLC66A1, PLA2G2A, KCTD19, LRRC36, PDP2,
CDH16, RRAD, CIAO2B, CES4A, RPL11, ID3, RAB38, DPRXP4, ADAP2, ELOA, ELOA-AS1, SYCE1L, PITHD1, SPEN, TMEM135, TERF2, FUT4, AKR7A3, SRM, EXOSC10, SLC12A4, DPEP3, CTRL, PSMB10, LCAT,
CLEC3A, TRADD, B3GNT9, ASAP3, PKD1L3, PMFBP1, HSD11B2, AGRP, ZDHHC1, ATAD5, ENKD1, C16orf86, SESN2, THAP11, NUTF2, TMEM82, FBXO42, LOC146513, OSGIN1, JRKL-AS1, AARS1, MTMR2, DNAJC16, FOXF1, SESN3,
HTR1D, ANGPTL7, MTOR-AS1, MTOR, KANSL1, IFI6, ARHGEF10L, KRTAP2-3, CRISPLD2, KIAA0513, UTP6, COPRS, TEX46, CFDP1, FOXL1, PHACTR4, ADAMTS18, FGR, CYB5B, RUNX3, DDOST, TRIM49C, CBFB, PHAF1, CES3,
E2F2, RNF135, ESRP2, ACD, PARD6A, AKR7L, DPEP2, PSKH1, ARHGAP22, NFATC3, TARDBP, MASP2, CTRC, CASP9, EFHD2, SYF2, PLA2G15, RIPOR1, RSRP1, ATP6V0D1, GFOD2, CENPT, SMPDL3B, LINC00917, ADGRD1,
CA10, PTAFR, FAM76A, MIR1972-2, MIR1972-1, TMEM51-AS1, MFAP2, PADI1, CYBA, IL17C, MVD, C1QA, EPHA8, ZBTB40, MIR4684, UBIAD1, MAD2L2, FBXO2, FBXO6, FBXO44, PRAMEF16, DISP3, IL34, MIR140, WNT4,
HAS3, CHTF8, CELA2B, LDLRAD2, SNTB2, PLA2G5, CNTNAP4, PRAMEF17, LOC100506801, CLIC4, CD164L2, UBTFL1, GPR3, SLC7A6, TXNL4B, CARMIL2, LDC1P, SNHG3, RCC1, TCEA3, DDX28, RAP1GAP, FHAD1, MAP1LC3B, MIR4741,
RANBP10, RBBP8, TSNAXIP1, CIROZ, GSE1, ENDOD1, FENDRR, VAT1L, USP10, SYTL1, LOC644961, TMEM222, MIR3115, KDM1A, ZNF276, MIR5189, ZFPM1, KRTAP2-2, SNAI3, C1QC, SPATA2L, VPS9D1-AS1, SPATA33, VPS9D1, CHMP1A,
CDK10, DPEP1, RPL21P28, SLC22A31, CDH15, LOC400558, NCMAP, MIR4253, LINC00304, DRAXIN, MTSS2, FCN3, MAP3K6, PAX7, COL11A1, NECAB2
